Gene set: ptgds
Organism: Homo sapiens
Source: Harmonizome dataset GeneRIF Biological Term Annotations
Set type: biological term
Association: gene-biological term associations from literature-supported statements describing functions of genes
Measurement: association by literature curation
prostaglandin D2 synthase 21kDa (brain). The protein encoded by this gene is a glutathione-independent prostaglandin D synthase that catalyzes the conversion of prostaglandin H2 (PGH2) to postaglandin D2 (PGD2). PGD2 functions as a neuromodulator as well as a trophic factor in the central nervous system. PGD2 is also involved in smooth muscle contraction/relaxation and is a potent inhibitor of platelet aggregation. This gene is preferentially expressed in brain. Studies with transgenic mice overexpressing this gene suggest that this gene may be also involved in the regulation of non-rapid eye movement sleep. [provided by RefSeq, Jul 2008] (NCBI Entrez Gene Database, 5730)

Genes (3):
- ADORA1 (adenosine A1 receptor)
- AKR1C3 (aldo-keto reductase family 1 member C3)
- PTGDS (prostaglandin D2 synthase)
